hypomyelinating leukodystrophy 26
Homo sapiens, Rat Genome Database disease ontology annotations

A hypomyelinating leukodystrophy characterized by severe psychomotor delay, predominantly involving motor and expressive language development, cerebral and cerebellar atrophy, and corpus callosum hypoplasia that has material basis in homozygous mutation in the SLC35B2 gene on chromosome 6p21.

Identifier: DOID:0070403
Synonyms: Chondrodysplasia with hypomyelinating leukodystrophy; HLD26; Hypomyelinating leukodystrophy 26 with chondrodysplasia
Parent terms: is a autosomal recessive disease; is a hypomyelinating leukodystrophy; is a osteochondrodysplasia
Evidence codes: IAGP association of genotype and phenotype

Genes annotated directly (1):
- SLC35B2 (solute carrier family 35 member B2): IAGP from ClinVar; IAGP from OMIM; IAGP from ClinVar PMID:25741868
